GO term: phosphoenolpyruvate transmembrane transporter activity
Species: Saccharomyces cerevisiae S288C
Database: Gene Ontology annotations
Description: Enables the transfer of a phosphoenolpyruvate from one side of a membrane to the other.
Identifier: GO:0089721
Parent terms: is a monocarboxylic acid transmembrane transporter activity; is a organophosphate ester transmembrane transporter activity
Aspect: molecular function
Evidence codes: IBA biological aspect of ancestor

Genes annotated directly (2):
- YJL193W (uncharacterized protein): enables, IBA
- SLY41 (Sly41p): enables, IBA
